optic atrophy 11
Saccharomyces cerevisiae S288C, Alliance of Genome Resources disease annotations

An optic atrophy characterized by delayed psychomotor development, intellectual disability, ataxia, optic atrophy, and leukoencephalopathy consistent with mitochondrial dysfunction that has material basis in homozygous or compound heterozygous mutation in the YME1L1 gene on chromosome 10p12.1.

Identifier: DOID:0111436
Synonyms: OPA11
Parent terms: is a autosomal recessive disease; is a Hereditary Optic Atrophies
Evidence codes: IEA electronic annotation

Associated genes (1):
- YME1 (i-AAA protease YME1): implicated via orthology, IEA based on YME1L1 (Hsa)
